# acetyl-CoA metabolic process

Organism: Escherichia coli K-12
Source: Gene Ontology annotations
Aspect: biological process
Evidence codes: IBA biological aspect of ancestor; IDA direct assay; IEA electronic annotation

The chemical reactions and pathways involving acetyl-CoA, a derivative of coenzyme A in which the sulfhydryl group is acetylated; it is a metabolite derived from several pathways (e.g. glycolysis, fatty acid oxidation, amino-acid catabolism) and is further metabolized by the tricarboxylic acid cycle. It is a key intermediate in lipid and terpenoid biosynthesis.

Genes annotated directly (4):
- citD (citrate lyase acyl carrier protein): involved in, IDA PMID:3555623
- citE (citrate lyase beta subunit): involved in, IDA PMID:3555623; IEA
- citF (citrate lyase alpha subunit): involved in, IDA PMID:3555623; IEA; IBA
- scpC (propionyl-CoA:succinate CoA transferase): involved in, IEA

Complexes and other annotated entities (1):
- Citrate lyase complex: involved in, IDA PMID:3555623

Further genes annotated to more specific terms (4):
- aceF (pyruvate dehydrogenase E2 subunit)
- pta (phosphate acetyltransferase)
- ackA (acetate kinase)
- acs (acetyl-CoA synthetase (AMP-forming))

Identifier: GO:0006084
Synonyms: acetyl coenzyme A metabolic process; acetyl coenzyme A metabolism; acetyl-CoA metabolism
Parent terms: is a acyl-CoA metabolic process
Child terms with annotated genes: acetyl-CoA biosynthetic process (4)
